MEF2A (myocyte enhancer factor 2A)
Homo sapiens, ChEA3 tissue library, lymphatic

Content: genes co-expressed with the factor in samples of this tissue

Co-expressed genes (300):
LRCH1, COBLL1, PCF11, PIAS1, ARID5B, MOB3B, SOD2, UGT8, GRK3, TTC21A, SPEN, RP11-188C12.2, USP12, ZNF506, CCSER1, AKAP11, SETD2, RP11-386I23.1, DYRK1A, PLEKHF2, REL, USF3, ZNF391, C12orf42, SETD5,
ZFC3H1, ZEB2, AKAP6, KIAA1328, RP11-564A8.8, ASH1L, EBF1, TMEM131, OTUD4, JMJD1C, POGZ, HOOK3, FCHSD2, EP300, SAV1, USP24, ETV6, CEP95, AGFG1, BACH1, ELK4, RABGAP1, ZNF721, ZNF562, BOD1L1,
LARGE1, SETBP1, AGO3, GABBR1, FARP2, AP1S3, NIPBL, CLIP1, SLC60A1, TNRC6B, BTLA, ABCA1, SESTD1, CLN5, ZNF175, AFTPH, ARID1B, CHD2, TLK1, CREBBP, FBXL20, PRRC2C, KDM7A, AKR1B10P2, FOXP1,
RP11-712B9.6, LRRC18, ASB14, SIPA1L1, GYG2P1, RP5-1049G16.4, RC3H1, PRDM2, ATXN3, PHACTR2P1, OLA1P3, RP3-453I5.2, RUBCN, ZNF318, STX7, CLN8, ATXN2, ST6GAL1, RAB30, SHOC2, NSD3, AC131263.1, RFTN2, RBBP6, BMP5,
TAF4B, TRAK1, MARCHF1, PRKCE, GABRB2, IGKV3D-11, ZNF571, ZNF37A, MAP3K15, USP34, RPL21P123, SESN3, STC1, PNRC1, SLAIN2, RESF1, SETX, BRD10, MTSS1, RP11-253I19.4, TUT4, TMEM268, CLLU1, BBIP1, IGKV3-20,
RP13-130D24.1, IFNLR1, KCTD18, TRPM6, TET2, CTA-276O3.4, CCNI, SLC6A16, GJC1, SMCHD1, IFNGR2, NUAK2, SLC12A6, ZNF791, MAS1, MYCBP2, FAM193A, ZNF789, RP11-274B21.1, ZNF814, ZNF594, SV2B, SIMC1, KCNMB3, HLA-DPA1,
TMEM105, PHF3, ZNF639, ABCB11, TACR1, IGKV3D-7, MTND4P9, GOSR1, ASPA, COA1, AC004824.1, AC004824.2, SLC22A2, RPP14, SENP6, MS4A14, ZNF439, RP11-109N23.5, TACC1, IGHV6-1, ERC1, TSHZ2, SIRT1, RP11-144H23.2, KMT2A,
TMC2, AP003068.18, PPARGC1B, AC074141.3, RP11-182I10.1, AC107081.1, ZNF326, ANKLE2, ZNF681, RP11-266I3.1, MARF1, AC005086.1, JAM2, COX7CP1, YBX1P8, TNRC6A, ZNF8, TTC3, IQCN, RERE, PIK3C2B, ZNF493, AC007347.1, CFLAR, PCDHB16,
SP1, TMEM127, C6orf163, HLA-DQA1, MTND4P23, VPS13D, AKR1B15, DRC3, CREB5, UBE3D, LHFPL2, EEIG2, DYNC2I1, GPR21, RP11-455G16.1, TNFAIP6, RP11-478C6.4, RP5-1000K24.2, INSYN1, PPP1R13B, TLR6, ARHGAP17, RBSN, RP11-201O14.2, ZNF160,
REDIC1, MYLK3, NCOA3, ZIK1P1, EREG, RP11-1113L8.6, SAMD8, AC073657.1, ZNF43, POU2F1, PIKFYVE, ALG13, PARP15, BMP2K, LRRK1, RRAGC, AC008914.1, OGA, CHAMP1, RAB2B, CD200, ARRDC5, WHAMM, FAM241A, NOPCHAP1,
RP11-30L15.4, CTB-20D2.1, SLC15A4, KDM3B, MANBA, FBXO11, RP11-307A17.2, C5AR1, IGHG3, CYBB, ZNF117, KMT2C, CEP68, KLF8, CHD9, PTGS2, SWAP70, RP11-44D5.1, PIK3CA, WNK1, UBE2R2, ZC3H12D, NYAP2, FAM228B, SLC14A2,
PARP14, OR52U1P, TAPT1, ADAMTS9, CATSPERG, ZSCAN4, CCDC62, PCDHGB9P, CD44, FCRL1, SLC26A8, MYH7B, INO80, SRSF12, SCAF4, NIPAL2, LYPD5, PDE6A, CFAP206, MAP3K2, RUFY3, AGO1, AC008686.1, RP3-425C14.6, OLFML1
